# brainstem development

Organism: Gallus gallus
Source: Gene Ontology annotations
Aspect: biological process
Evidence codes: IEA electronic annotation

The progression of the brainstem from its formation to the mature structure. The brainstem is the part of the brain that connects the brain with the spinal cord.

Genes annotated directly (2):
- ATF2 (activating transcription factor 2): involved in, IEA
- PHOX2B (paired like homeobox 2b): involved in, IEA

Identifier: GO:0003360
Parent terms: is a animal gross anatomical part developmental process
